Organism: Homo sapiens
Source: MSigDB 2026.2.Hs, GO biological process

Members (1534):
GRM6, PRKACG, LYPLAL1, SLC30A6, INPP5K, ZIC1, RBM4, SPP1, GRIN2C, PTPN3, LRRK2, YWHAB, RAB2B, HCLS1, ECT2, AAAS, JAGN1, ADCYAP1R1, SLC43A2, APBB3, KCNAB2, SNTA1, CFB, FIS1, TOR1A,
ANKRD13A, FFAR1, GRIPAP1, ARPC3, RAN, PIK3CB, DYNLT1, TSPOAP1, VDAC1, SMAP1, AVP, FBXL20, RHBDF2, MIR143, SCG5, RAP1A, RABEP1, CD33, UCN, XPO4, LEP, ARFIP1, C1QTNF3, BAK1, TGFB2,
HAMP, RFX6, STON1, GRM7, FCN2, NPVF, MIR133A1, AZIN1, APELA, PLSCR1, WDR54, GIPR, GAS1, PACSIN2, C1QTNF12, LAMP1, AKAP7, CRY1, RAB11B, FFAR2, KCNIP1, NR0B2, IL1A, ANK2, CCL4,
ITSN1, VPS35, NOC4L, CDC42, DYNC1I1, FCGR2B, MICU3, FGF13, CACNG3, MIR130B, CLTRN, CPLX2, EFCAB7, PRKCD, RAB3GAP1, MERTK, SLC2A2, RHBDD1, SYNGR3, MIR24-1, DOCK2, CAMK1, MIR33A, RTN2, CDC50A,
OS9, MIR34B, TNF, CYP4A11, SCFD1, ATF4, RAB5A, FXYD7, TESC, INSIG1, AZU1, FGF10, SLC30A1, BAG3, C4B, TRPM5, CASK, TSC2, JPH2, SCARB1, SIRPA, TRIM28, MIR223, UBASH3B, CARTPT,
CNIH2, SCN1B, P3H1, GAB2, GAL, ANKFY1, HIP1, LRRC26, NKX6-1, PPP3CC, BAIAP3, MIR145, PTPN23, SLC4A8, ZC3H12A, NEDD4L, NRBP2, HTR2C, ABAT, STOM, RAB3B, PTPN11, TNK2, DOC2A, CD200,
SYT4, GNAQ, CCL2, CYBA, MIR326, GLUD1, GIP, ENPP1, HFE, SYK, MIR133B, SEC13, PLA2G10, ATP2B1, MCUB, STC1, RNF216, CACNG6, MIR208A, AXL, MIR93, EDEM2, TFAP2B, SPHK1, PPT1,
NTSR1, GATA1, NCBP2, RIC1, CYP51A1, LETMD1, CLTCL1, ARF6, SCN2B, BRSK2, LILRB2, RXRA, FKBP1B, FAM76B, S100A10, PRR5L, SYT8, CBARP, ATP9A, SLC11A1, ABL1, HPCA, VEGFC, SEPTIN1, PLD4,
RAPGEF4, GHRL, ALOX12B, POU4F2, AQP1, FERMT1, HLA-DRB1, MIR448, ANXA2, MPV17L, DYNC1I2, TMED2, KMO, ROCK1, PER2, SETD2, CACNG1, PLLP, SCN3B, CALM2, SNAP25, ATAD1, FASLG, RIT2, NCKAP1L,
ATPSCKMT, GPIHBP1, APPL2, CD14, STX18, AKAP6, ADRA2C, INHBB, CCL3, INS, PLA2G5, MIR873, NR1H4, MIR129-1, CLIP3, MIR146A, PSMD9, PICK1, MBL2, CLDN10, HIP1R, CETP, SHH, F2R, VPS18,
NEK4, NFKBIA, CORIN, PRRT2, CPSF6, MYLK, PLD1, MCTP2, CACNG5, INHA, CACNB4, RAB7A, OXCT1, MYRIP, GNAO1, STIMATE, HCRT, OXT, POFUT2, CACNG8, P2RY2, RAPGEF3, CD300LF, FEZ1, ATP1B2,
AHCYL1, TACR1, MIR144, KCNA5, CEP131, KCNIP4, MIR186, WLS, RUFY3, ADRA2A, ISCU, PRTN3, SPTBN4, APLNR, CD47, AHI1, SLC17A8, ADCY8, CHMP3, VAMP3, C2, KCNE3, SRC, IL10, SIRPB1,
PRAP1, HSP90AA1, LPAR1, DISP3, P2RY6, VAMP7, HTR1A, TMEM14A, TCAF1, FMR1, DCANP1, RAB33B, FER1L5, MIR30C1, ITGB1, REPIN1, PTPRC, ANGPTL3, CD160, SELENON, TRIM46, PTK2B, KLF7, PTPRN2, KCNS3,
PKP2, MIR103A1, ADRA2B, SLC30A8, PCNT, KCNE5, PLCG1, WNK3, SIRT4, ARHGAP1, PPIA, UBQLN1, IL12A, GNB2, OAZ3, EPRS1, CDK1, RAP1B, HCK, PCK2, SCN4B, ANKRD1, TMEM181, SCN10A, PRKCA,
LYPLA1, PLA2G1B, MBTPS1, AIMP1, ABCC8, SFRP4, RAC2, EDN1, BCAP31, SLC25A22, SYT11, SLMAP, FABP3, LPAR3, POFUT4, GHSR, ZFAND1, EEPD1, SNX33, ACTG1, SPG7, RBP4, NDEL1, MIR185, SYT6,
CASQ1, ABCB4, HTR1B, SV2B, GAS6, SLC25A5, NFKB1, LACRT, DNAJC13, DBI, DYSF, PRKN, RGS2, SNX17, DOC2B, CALML3, ACTN2, AZIN2, PML, BICD1, GNAI1, IL1RAPL1, UBAC2, CTSS, ITGB2,
EFNA5, ITGAM, NKX3-1, PIM1, PRRT1, FERRY3, MTNR1B, ACTN4, MYB, TMEM38B, NRBP1, MIR26A1, SNCAIP, DOP1B, OCLN, KISS1, DRD3, PDX1, FKBP1A, CNKSR3, CXCL9, INPP5F, SEC24A, BCL2L1, TLR4,
WNK1, FGF19, FXYD6, YRDC, ABCG4, BSN, AKT2, MAGI2, MIDN, MYH10, GOPC, VAPA, SLC25A27, CNIH3, YWHAH, GSK3A, SIRT1, IL15RA, TNFRSF11A, SIRT3, MIR27B, ACSL5, AVPR1A, SGIP1, ACE2,
GALR1, STON2, CASR, PID1, IL11, PLK3, SUMO1, SIRT6, RALA, GCG, HAP1, TRPC3, COMMD1, CPLX1, ABCA2, GOLPH3, GPER1, PPARD, PLA2G4E, KCNH2, PPP3CB, FES, PDGFB, CACNA1C, RYR2,
CRHR1, TMEM102, EFHB, EPHA5, KLRC2, SDC4, PRKACA, ATP1B3, SCP2, OSBPL8, MIR128-1, MIR9-1, DMXL2, PASK, RSPO1, ABCG1, RGS4, GPR35, CRYAB, RAB11A, C3, GPD1L, CHRNB2, CALCA, RAB8B,
ABCB11, MIR302A, KCNK16, ERLEC1, SEPTIN5, COLEC11, CLOCK, MCU, AFG3L2, PDE1C, TMEM53, CASP3, KCNJ11, KCNB1, GSG1L, STK39, ZDHHC2, MINK1, VPS28, CSK, PKDCC, EPPIN, SRI, NUMB, ADORA3,
RPH3AL, P2RX3, PTPN1, CEMIP, RSC1A1, NOTCH1, PRKCB, PRKCE, KCNE1, PTCH1, APOC3, BAD, GRIN2D, BRAF, IRS2, KCNRG, TGM2, CAV1, MPO, GOLPH3L, ANXA13, FLOT1, INSR, NADK, CACNG4,
ADCY5, ADORA1, WDR41, JAK2, CLDN19, CD177, CXCL10, MIR758, PRL, RAB26, BMP4, APOD, AVPR1B, FXYD1, KIF5B, YOD1, STXBP6, NRG1, STX4, SMPD1, DHX9, SCT, CD5L, EFNB2, TMBIM6,
DGKQ, BPIFA1, XCL1, RHOQ, SPX, ABHD17A, XBP1, MAVS, SYT12, MCHR1, FRAT1, SCAMP5, PIM3, SYT2, CSPG5, ACAA2, MUL1, ASPH, H1-1, CCKAR, GREM1, GCK, NR1D1, MIR199B, RBM22,
SP100, CTNND1, DYNC1LI2, SYT10, ZNRF1, AACS, MAP2K2, PLN, EHD4, NUP58, MIR766, CTTNBP2NL, MIR499A, TCAF2, CCR2, KCNAB1, FPR2, RSAD2, LYSET, MIR495, CCR7, SURF4, SOD1, HLA-F, RAB11FIP5,
PLPP4, BMP2K, BMAL1, VAMP2, RANGAP1, PKD2, ANXA1, LRRC55, GRIN2B, NEDD4, BOK, SEPTIN4, ANO6, DRD1, DKK1, FFAR4, RINT1, EPB41, PDCD10, MAPK3, HADH, VPS4B, DISP1, DPP10, RGCC,
CXCR3, SGK2, PTPRN, MIR205, OTOF, SESTD1, KISS1R, DERL3, LRRC52, ATXN2, GRIA1, IL4, CALM3, NRP1, SLN, PGAP1, NMU, CRYAA, MIR17, GPX5, RAB27A, STAC3, NKAIN1, SNX3, EGF,
OPRK1, SPHK2, LILRB1, GABRE, DRD4, APPL1, WWP2, B3GAT3, RAB8A, TPCN2, HNF4A, JPH1, PRKAG2, YJEFN3, UBQLN2, CAPN10, ATP1A2, GRB10, SLC31A2, SUSD4, KCNG1, CASQ2, MIF, WNT3A, NEAT1,
UNC13D, CBL, SH3GL3, TRPV6, OXSR1, SYT13, NFE2L2, DGKD, MIR181B1, PPID, P2RX2, RASL10B, AGT, RIMBP2, CPT1A, EPO, SEC24B, KCNE2, OSBP, MIR328, FFAR3, LINC01134, DPP6, ARF1, MX2,
IWS1, USH1G, CELA2A, DTNBP1, CDK16, BMP8A, DLL1, SMAD3, RFX3, GNAS, SERPINE1, LGALS3, DYNC1H1, GSK3B, MIR30D, CX3CL1, MYO18A, KCNQ1, TGFB1, P2RX4, PTH, F2RL3, TIFAB, SNAP91, LRP1,
NKAIN2, MYO6, NLGN2, DENND5B, CAPN3, THY1, SLC26A5, LGI1, RHBDF1, CD84, PRKAR1B, TPR, BET1L, SIRT7, NRDE2, RBM10, PLS3, FGF20, HGS, MIR19B1, RIMS4, GNAI2, STAC2, CXCL11, PPP3R1,
NR1H3, OPHN1, KCNIP3, CLDN3, SCIN, HCAR2, RAB15, PXK, POPDC1, MIR206, NPY5R, SMCR8, KCNC2, TTC21B, IQSEC2, ABCA12, P2RX7, TM7SF3, ARFGAP1, DNM1L, ARAP1, LCP1, IL1B, PRSS8, XRCC4,
STXBP5, AGTR1, UFM1, NUS1, PLD2, NLGN1, PDE4B, WNK2, GJA1, APOE, REST, PSEN1, SYT1, ADAM22, AP2M1, PDCD6IP, CLIC2, SPI1, PON1, RAB21, TAMALIN, NPY2R, CXCL12, UNC13B, MTMR2,
PYCARD, TFF2, TUB, ABCA5, CHD7, CCL21, CHP1, OPRM1, RANGRF, MYBPC3, KCNN4, MIR33B, FGF21, TRIAP1, P2RX5, SELENOT, SDCBP, APOA2, RETN, SELENOS, ATP2C1, WASL, HEPH, RAB23, ISL1,
USP6, LDLRAP1, SPAG5, CHRNA6, ADAM9, CASP6, BSG, SEPTIN8, KCNK9, IRS1, RAB29, HRC, PPFIA2, DYNC1LI1, P2RY1, STAM, SSTR5, PIK3R2, FLNA, FKBP1C, MIR1-1, AKT1, SORBS1, GATA2, EPHA3,
NMB, PACSIN1, ARC, KHDRBS1, CHRNA3, BGLAP, PDPK1, TF, UQCC2, GDNF, ATP2A1, SYTL4, SNAPIN, OR51E2, NPR1, ANKRD13B, LPCAT3, P2RX1, ALDOA, OAZ1, DAB2, APOA4, RAB3A, TENM1, ARL6IP1,
LRRC38, RAP1BL, USP46, RIMS2, CLU, CLDN2, TREM2, MIR508, PITPNM2, PREPL, CEBPB, CALM1, TSPO, SOX4, MIR208B, NNAT, NOS1, SAR1B, MLC1, TTC39B, MIR199A1, SCRN1, ERBB3, VAMP4, STAC,
SRRM3, CRHBP, MS4A1, SDC1, MMP9, ADAM23, HYAL3, WFS1, TCF7L2, CHP2, TNNC1, DYNLL2, DNAJA1, CALHM1, CACNG7, KCNG2, NKAIN3, IQSEC3, PDGFRB, LIPG, STX11, FXYD3, MCTP1, SLC34A1, LRSAM1,
CCL19, TLR9, ANGPTL4, SEC31B, CLN3, PACSIN3, OPRD1, C9orf72, FAM3D, STXBP1, G6PC2, PLA2G6, HSPA1A, GRP, GPR158, F2, VAMP8, ATP8B1, PRKCI, ZNRF2, SAR1A, IL6, CFP, APBB1, TBC1D20,
RACK1, PER1, MIR19A, TSPAN18, KCNG3, HNF1A, ANK3, IL13, STK11, HOMER1, NR4A3, PTEN, NPFF, CAMK1D, ICE1, CACNB3, SYT9, YWHAE, RNF139, TMEM97, CREB3, MIR20A, GRIN3B, KRT20, FGG,
FZD9, MAP2, STAT3, MTMR4, MIR301B, VEGFA, PTPN14, ACSL3, DVL1, SLC8B1, RAB9A, MAP2K1, ECRG4, UCN3, TRPV2, ZBED6, STXBP4, TRIB3, SFTPD, WNK4, OSM, STXBP3, NPY, SIVA1, SLC43A1,
KCNS2, AP1G1, PEA15, FOXA2, CHMP2A, RIMS3, ZNF205, STXBP2, PLCG2, SEC24C, G6PD, FGA, SEC24D, TMX1, TNFRSF1A, FGF12, EDEM1, PIP4P2, CREBL2, CHRNB4, GH1, FXYD2, FYN, CACNA2D1, RIPOR1,
PRP4K, SELE, NCDN, KCNN2, FCGR1A, GNAZ, PRNP, MIR192, TMEM38A, MIR107, STIM1, ARRB2, ILDR1, PLA2G7, TLR2, MC5R, RPL36, PLA2R1, FCRL3, ERFE, IL2RB, ATP8A2, APOC1, ACSL4, CALY,
MDFIC, STX1B, SERGEF, ENSA, PTGER3, CD2AP, SLC38A2, LPL, ZFYVE16, BMP6, PPP3R2, ORAI1, CAB39, DNAJC1, CACNB1, GRIN1, AP2S1, KCNJ1, BDKRB1, SLC26A6, OAS2, MRLN, RUFY1, HDAC3, CLASP2,
VPS4A, SVIP, SNCA, CABP1, LCN2, MIR451A, DMD, CACNA1D, STX1A, CACNG2, C1QTNF1, TNFRSF1B, BTK, LYN, NSF, ATP13A2, PICALM, SNX12, ABL2, NPPA, YWHAQ, NOS2, SCN5A, TRPC6, UCP2,
IER3IP1, NOS1AP, NUP153, CADPS, SYBU, FXYD5, GHRH, GRM5, PDE4D, LILRA2, PCM1, ALOX5, GRM2, PIP5K1C, EDNRA, DYNLL1, BIN1, ALOX15, CERS1, TRDN, EIPR1, SLC18A3, RAB11FIP1, IQSEC1, KCNA2,
CAV3, ABCA13, MIR212, COLEC10, EDN3, DPH3, C4A, DDX39A, TACR3, PDE8B, CHGA, UNC119, PRKACB, NF2, SYT17, CDH2, ANKRD27, MIR34A, MASP1, FAM170A, SLC8A1, PTPRM, HHEX, PINK1, PNOC,
MIR27A, RAC1, IDH2, FCGR2C, SLC17A7, TNFSF11, DYNLRB1, FBXO45, JPH4, NTF3, MYOF, SEMG1, FRMD4A, MYLK2, SNX9, TRPC1, LYAR, UBE2G2, ARHGDIA, ABCA8, DENND10, MKLN1, PGRMC1, ABCB1, DAPK1,
TARDBP, FCN1, PSEN2, NECAB2, VTN, RIMS1, PRKD1, CTNNB1, C2CD5, CPLX4, RAB11FIP3, KCNG4, MIR424, MIR613, GPR143, ARV1, GPS2, LIF, SNF8, ICA1, GRK2, MIR29B1, DYNLRB2, CD36, IL15,
ZDHHC7, RAB4A, F2RL1, ICA1L, ANKRD13D, PRKCG, IGF1, CD38, OSBPL6, GGCX, ZPR1, SIK1, IPO5, SYT5, PCSK9, FXYD6P3, IL10RA, PDZK1, TRPV3, CDH1, WDR44, AMIGO1, IL6R, MON2, PRKAA1,
FGF23, CDK5, NPSR1, SFN, APOA1, NDRG4, FCGR1BP, ANG, PLTP, TUNAR, RUFY2, ADORA2A, NIPSNAP2, ABCA7, HOMER2, LILRA5, DLG1, KCNS1, PARK7, SLC7A5, DIAPH1, ACHE, PTPRJ, DRD2, CAMK2D,
RAB25, KCNAB3, NSUN2, CRACR2A, HOMER3, ANP32B, AKAP5, PRELID1, KCNMB4, CLEC7A, APP, CD300A, ADGRE2, ATP1A1, MICAL1, HES1, HSPA8, MIR183, MIR148A, TAC1, APLN, ADAM8, KCNIP2, DNAJC5, CDKN2A,
NKAIN4, OAZ2, STAP1, PTGER1, SGSM3, NR1H2, CA2, SLC9B2, LRRC8A, ABCA3, SV2C, ARHGAP44, UBR5, RGS9, APOC2, FGR, TBC1D5, PPARG, UBR3, C2CD2L, PIK3R1, SNX4, CCN3, CNST, MDM2,
CRH, MIR210, ADIPOQ, INHBA, CYP4F2, LGALS9, SLC16A1, GAPVD1, PLAA, PPARA, CALR, EHD2, ALKBH5, PROM2, KCNC1, SORL1, CACNB2, EXPH5, RAB27B, PLA2G2A, EZR, CEP290, NAXE, CADPS2, CACNA1F,
PAX8, CAMP, NEUROG1, PCLO, IL2RG, TSG101, PLA2G3, RAB4B, TULP1, TMED10, BARD1, USP7, FCGR2A, WNT7A, IFI27, VPS11, NUP214, LMAN2, NUMA1, DERL2, FGB, HYAL2, SARAF, RPH3A, EEF2K,
SLC6A4, CHRM1, SLC12A2, PLD3, CCR1, FOXO1, ADTRP, AHSG, CCDC32, HTR2A, CLASP1, CD63, GPC3, ATP1B1, AAK1, DLG4, SUFU, SMPD3, PYY, AP2B1, FXYD4, HMGCR, STRIT1, HMGB1, KIF20B,
MASP2, MIR200C, ITLN1, SYT15, RUBCN, CBLL1, TRAT1, ABCA1, ATP2B4, RUFY4, CRHR2, EMD, GSTO1, CD4, ERP29, STIM2, LRPAP1, SOX11, MLXIPL, FCN3, ANXA2P2, SYT7, MSN, VAC14, CES1,
TOR2A, LEPR, CAMK2A, ANGPT1, CAMK2G, ITGA2, PPM1F, CPLX3, SAA1, NEU3, CRBN, CCL5, ACTB, CD22, B2M, JPH3, TRPM4, CAMK2B, TACR2, ITGB3, CD74, GPRC6A, KCNJ2, CPLANE2, UBE2J1,
GPM6B, PPP3CA, LGI3, DHRS7C, SYN1, IL6ST, EHD1, CEACAM1, GSTM2, MAPK1, SIRPG, UTRN, ZDHHC8, POMC, APOA5, SLC35F6, ARHGAP8, CYP19A1, RAB31, CHRNA4, RAB3D, CD151, MEF2C, NEUROD1, LAMTOR1,
TRPA1, OPN3, SREBF2, SH3TC2, IFNG, SHISA5, IL12B, GHRHR, CD19, RIN3, DYNLT3, BCL2, BLK, BORCS5, TFR2, NKX2-5, CDH13, DMAP1, SLC38A3, MRGPRE, GPLD1, ARRB1, CACNA1B, TGFB3, JUP,
ARL6IP5, GRAMD2A, ADCYAP1, DYNLT2B, FHL1, POFUT3, UHMK1, SEC31A, MIR21, THBS1, SPACA3, OSR1, BMP2, ARPP19, NPPB, GABBR1, CRY2, RAB37, GRIN2A, ACSL1, RDX, GPR151, ALDH7A1, MLLT6, SYT3,
AKAP8L, RIOK2, GDF9, TRIM58, YIPF5, ZP3, ITGAV, EP300, PNKD

Set: GOBP_REGULATION_OF_TRANSPORT
regulation of transport
Exact source: GO:0051049
